# positive regulation of glomerulus development (GO:0090193)

Organism: Rattus norvegicus
Source: miEAA, GO Annotations indirect mature

microRNAs (1):
rno-miR-499-5p
